GO term: BAD-BCL-2 complex
Species: Canis lupus familiaris
Database: Gene Ontology annotations
Description: A heterodimeric protein complex consisting of BAD and BCL-2, members of the Bcl-2 family of anti- and proapoptotic regulators.
Identifier: GO:0097138
Parent terms: is a Bcl-2 family protein complex
Aspect: cellular component
Evidence codes: IEA electronic annotation

Genes annotated directly (1):
- BCL2 (BCL2 apoptosis regulator): part of, IEA
